# Meier-Gorlin syndrome 4

Organism: Homo sapiens
Source: GenCC gene-disease validity submissions

Genes (1):
- CDT1 (chromatin licensing and DNA replication factor 1): definitive (autosomal recessive, ClinGen) PMID:10898791 PMID:21358631; strong (autosomal recessive, Labcorp Genetics (formerly Invitae)) PMID:2845089 PMID:10898791; definitive (autosomal recessive, G2P) PMID:11992493 PMID:21358632

Identifier: MONDO:0013431
